microRNA set: positive regulation of peptide secretion
Species: Homo sapiens
Database: miEAA, miRPathDB GO Biological process mature

microRNAs (13):
hsa-miR-1-3p hsa-miR-125a-5p hsa-miR-135a-5p hsa-miR-146a-5p hsa-miR-200a-3p hsa-miR-205-5p hsa-miR-22-3p hsa-miR-223-3p hsa-miR-29a-3p hsa-miR-29b-3p hsa-miR-320b hsa-miR-574-3p hsa-miR-625-3p
